# PMC3074206-NIHMS251599-supplement-2.xls-up-regulated-Unnamed 13

Organism: Homo sapiens
Source: Enrichr library Rummagene signatures
Set type: gene sets mined from supplementary tables of open-access papers
Resource: https://rummagene.com/

Labelled up (228):
COPG1, MMP13, TNFRSF12A, FASTKD4, RPA2, CXCL10, BRCA2, ACTG2, EBNA1BP2, MID1IP1, RRP9, CDC45, BUB3, CDCA5, DPH2, SOD2, MMP3, F8A1, EIF4E2, ALYREF, H2AC8, DNMT1, CCL7, HEATR1, PCOLCE2,
TOP2A, FOXM1, ABCF2-H2BK1, CXCL1, SEMA3C, PCNA, NOP56, CHAF1A, WDR75, CENPH, HTRA2, PKMYT1, EPHA2, MRTO4, KIF4A, PBK, MFSD2A, BTG4, NDC1, ESCO2, LCN2, CDC123, TONSL, RAD18, RFC5,
NHP2, CDC7, CENPI, CENPN, SRPK1, ID1, WDR46, IGFBP2, CDC6, CBR3, H2AC12, PMF1-BGLAP, SLC25A5, NFKBIA, RRP15, ASF1B, IQGAP3, MDN1, WWC1, TUBG1, CEP43, SLC15A3, MTHFD1, COQ10B, TCF19,
H2AC21, POLE, HGH1, SMPDL3B, TRMT6, DLK2, CXCL3, CDCA2, CYCS, VAC14, HYOU1, CCK, TTK, LYAR, SPC25, REXO2, PLAC8, S100A8, BOP1, CLSPN, GRK5, XDH, ABCF2, CDC42EP3, EDN1,
FKTN, COX18, PDGFRL, FEN1, XPO5, CH25H, CHCHD4, CD93, NCAPD3, FTSJ3, POLR1E, ESPL1, EEF1E1, CHI3L1, PPBP, H1-2, GCH1, EXOSC6, RNASEH2C, FST, PTX3, MAD2L1, SLCO3A1, CCL5, MCM5,
CRIM1, PLPP3, PLXNA2, THAP3, HPR, CHTF18, RAD54L, SPDL1, GAS6, HASPIN, GTPBP1, IL33, SLIT2, POLD1, HCCS, NOL10, SNAPC4, H2BC13, FANCD2, SRM, RPA1, RASGRP3, CXCL2, RRP1B, TMED8,
TWF1, SPC24, SVEP1, YRDC, TMEM97, TK1, SLPI, CHAF1B, MCM10, CDCA8, IGFBP7, USP19, ITGA1, PMVK, POLD2, NUP93, MCM2, TMEM62, CIAPIN1, RCL1, GEMIN6, TOR1B, H2AC4, ABI3BP, PPM1G,
NUDT19, DUT, F8A3, KIF4B, SPAG5, CHST7, USP1, TTF2, MCM3, MEOX1, POP5, KIF22, THBS1, SLC2A6, MRM3, RRM2, H2BC11, LIG1, DDX46, ETV4, MYBBP1A, RRP12, GPATCH4, RANGAP1, L3MBTL2,
DCBLD1, KIF2C, F8A2, UMPS, RCC1, EXOSC2, PMF1, CENPQ, CYP51A1, PLSCR1, SLC25A33, H2BC5, INCENP, CENPM, CSE1L, CCN2, CDC20, BIRC5, PDSS1, PRKAR2A, RRS1, C3, TIMM10, CCL2, CCNE1,
RSPO2, HP, SAMHD1

Study: PMC3074206
